# perinuclear endoplasmic reticulum

Organism: Canis lupus familiaris
Source: Gene Ontology annotations
Aspect: cellular component
Evidence codes: IBA biological aspect of ancestor; IEA electronic annotation

The portion of endoplasmic reticulum, the intracellular network of tubules and cisternae, that occurs near the nucleus. The lumen of the perinuclear endoplasmic reticulum is contiguous with the nuclear envelope lumen (also called perinuclear space), the region between the inner and outer nuclear membranes.

Genes annotated directly: is active in, IBA | located in, IEA (5):
OSBPL1A, OSBPL3, OSBP2, OSBP, OSBPL6

Genes annotated directly: located in, IEA (6):
- ADAM10 (ADAM metallopeptidase domain 10)
- OSBPL2 (oxysterol binding protein like 2)
- BCAP31 (B cell receptor associated protein 31)
- CISD2 (CDGSH iron sulfur domain 2)
- CAPN2 (calpain 2)
- OSBPL7 (oxysterol binding protein like 7)

Further genes annotated to more specific terms (4):
MOGAT3, DGAT2, CLU, MOGAT2

Identifier: GO:0097038
Synonyms: perinuclear ER
Parent terms: is a cellular anatomical structure; part of endoplasmic reticulum; part of perinuclear region of cytoplasm
Child terms with annotated genes: perinuclear endoplasmic reticulum lumen (1); perinuclear endoplasmic reticulum membrane (3)
